GO term: ribonuclease MRP complex
Species: Caenorhabditis elegans
Database: Gene Ontology annotations
Description: A ribonucleoprotein complex that contains an RNA molecule of the snoRNA family, and cleaves the rRNA precursor as part of rRNA transcript processing. It also has other roles: In S. cerevisiae it is involved in cell cycle-regulated degradation of daughter cell-specific mRNAs, while in mammalian cells it also enters the mitochondria and processes RNAs to create RNA primers for DNA replication.
Identifier: GO:0000172
Synonyms: ribonuclease mitochondrial RNA processing complex; RNase MRP complex
Parent terms: is a sno(s)RNA-containing ribonucleoprotein complex; is a endoribonuclease complex
Aspect: cellular component
Evidence codes: IBA biological aspect of ancestor; IEA electronic annotation

Genes annotated directly (6):
- mrpr-1 (ncRNA): part of, IEA
- popl-1 (Ribonucleases P/MRP protein subunit popl-1): part of, IEA; IBA
- popl-4 (Ribonuclease P protein subunit p29): part of, IEA; IBA
- popl-5 (Ribonuclease P/MRP protein subunit POP5): part of, IBA
- Y62E10A.24 (Ribonuclease P protein subunit p20): part of, IEA
- ZK632.14 (DNA/RNA-binding protein Alba-like domain-containing protein): part of, IBA
